Organism: Bos taurus
Source: Gene Ontology annotations
Aspect: biological process
Evidence codes: IEA electronic annotation

Genes annotated directly (2):
- PPP2R3C (protein phosphatase 2 regulatory subunit B''gamma): involved in, IEA
- SMG5 (SMG5 nonsense mediated mRNA decay factor): involved in, IEA

Further genes annotated to more specific terms (6):
CHP1, INPP5K, MTMR2, MTMR3, SRC, URI1

GO term: regulation of dephosphorylation
Any process that modulates the frequency, rate or extent of removal of phosphate groups from a molecule.
Identifier: GO:0035303
Parent terms: is a regulation of metabolic process
Regulates: regulates dephosphorylation
Child terms with annotated genes: regulation of phosphatase activity (2); negative regulation of dephosphorylation (3); positive regulation of dephosphorylation (1); regulation of phosphatidylinositol dephosphorylation (2)
